Organism: Homo sapiens
Source: Enrichr library BioPlex 2017
Set type: proteins that physically interact with the named protein or belong to its complex
Resource: http://bioplex.hms.harvard.edu/

Genes (21):
CCT2, CCT3, CCT5, CCT6A, CCT7, FBXW4, GNB2, KLHDC8A, MPPED1, PNPLA1, SMYD2, TCP1, TMEM132E-DT, TUBA1A, TUBA1B, TUBA1C, TUBA3C, TUBA4A, TUBAL3, TUBG2, WDR86

Gene list: TXNDC9
